Organism: Homo sapiens
Source: DISEASES (Jensen lab), experiments channel; confidence from 1 to 5

Genes annotated directly: confidence 1, TIGA (40):
- AEBP1 (AE binding protein 1)
- AOC1 (amine oxidase copper containing 1)
- ATP6V1G2 (ATPase H+ transporting V1 subunit G2)
- COL11A1 (collagen type XI alpha 1 chain)
- DBNL (drebrin like)
- DDX39B (DExD-box helicase 39B)
- ERG28 (ergosterol biosynthesis 28 homolog)
- EVX2 (even-skipped homeobox 2)
- FLVCR2 (FLVCR choline and putative heme transporter 2)
- GCK (glucokinase)
- GIMAP5 (GTPase, IMAP family member 5)
- HOXD10 (homeobox D10)
- HOXD11 (homeobox D11)
- HOXD12 (homeobox D12)
- HOXD13 (homeobox D13)
- HOXD8 (homeobox D8)
- HOXD9 (homeobox D9)
- IFT43 (intraflagellar transport 43)
- ITGB5 (integrin subunit beta 5)
- KALRN (kalirin RhoGEF kinase)
- KCNH2 (potassium voltage-gated channel subfamily H member 2)
- LNPK (lunapark, ER junction formation factor)
- LTA (lymphotoxin alpha)
- LTBP1 (latent transforming growth factor beta binding protein 1)
- MCCD1 (mitochondrial coiled-coil domain 1)
- MICB (MHC class I polypeptide-related sequence B)
- MYL7 (myosin light chain 7)
- NFKBIL1 (NFKB inhibitor like 1)
- OLFM3 (olfactomedin 3)
- PGAM2 (phosphoglycerate mutase 2)
- POLD2 (DNA polymerase delta 2, accessory subunit)
- POLM (DNA polymerase mu)
- SMAD6 (SMAD family member 6)
- SPDYE1 (speedy/RINGO cell cycle regulator family member E1)
- TBX18 (T-box transcription factor 18)
- TMEM176A (transmembrane protein 176A)
- TMEM176B (transmembrane protein 176B)
- TTLL5 (tubulin tyrosine ligase like 5)
- UMPS (uridine monophosphate synthetase)
- YKT6 (YKT6 vesicular SNARE protein)

Genes annotated directly: confidence 2, TIGA (7):
ZNF414, ADAMTS10, ACTL9, MYO1F, EFEMP1, ADAMTS17, PNPT1

Term: carpal tunnel syndrome
A nerve compression syndrome characterized by pressure on the median nerve at the wrist resulting in numbness, tingling, pain, and muscle weakness in the hand and forearm.
Identifier: DOID:12169
Synonyms: carpal tunnel entrapment neuropathy; carpal tunnel median neuropathy; CARPAL TUNNEL SYNDROME, FAMILIAL; Carpal Tunnel Syndromes; Compression Neuropathy, Carpal Tunnel; CTS
Parent terms: is a median neuropathy; is a nerve compression syndrome; is a Cumulative Trauma Disorders
